Organism: Sus scrofa
Source: Gene Ontology annotations
Aspect: biological process
Evidence codes: IEA electronic annotation

Genes annotated directly (1):
- SLC5A8 (solute carrier family 5 member 8): involved in, IEA

Further genes annotated to more specific terms (5):
- MPC1
- SLC16A7 (solute carrier family 16 member 7)
- MPC1L
- SLC16A3 (solute carrier family 16 member 3)
- MPC2

GO term: pyruvate transport
The directed movement of pyruvate into, out of or within a cell, or between cells, by means of some agent such as a transporter or pore.
Identifier: GO:0006848
Parent terms: is a monocarboxylic acid transport
Child terms with annotated genes: pyruvate transmembrane transport (5)
